Organism: Rattus norvegicus
Source: Rat Genome Database Pathway Ontology annotations
Evidence codes: ISO sequence orthology

Genes annotated directly: ISO from SMPDB (30):
- Adra1a (adrenoceptor alpha 1A)
- Atp1a1 (ATPase Na+/K+ transporting subunit alpha 1)
- Atp1a2 (ATPase Na+/K+ transporting subunit alpha 2)
- Atp1a3 (ATPase Na+/K+ transporting subunit alpha 3)
- Atp1a4 (ATPase Na+/K+ transporting subunit alpha 4)
- Atp1b1 (ATPase Na+/K+ transporting subunit beta 1)
- Atp1b2 (ATPase Na+/K+ transporting subunit beta 2)
- Atp1b3 (ATPase Na+/K+ transporting subunit beta 3)
- Atp1b4 (ATPase Na+/K+ transporting family member beta 4)
- Cacna1a (calcium voltage-gated channel subunit alpha1 A)
- Cacna2d2 (calcium voltage-gated channel auxiliary subunit alpha2delta 2)
- Cacnb1 (calcium voltage-gated channel auxiliary subunit beta 1)
- Chrna4 (cholinergic receptor nicotinic alpha 4 subunit)
- Chrnb2 (cholinergic receptor nicotinic beta 2 subunit)
- Drd1 (dopamine receptor D1)
- Fxyd2 (FXYD domain-containing ion transport regulator 2)
- Grin1 (glutamate ionotropic receptor NMDA type subunit 1)
- Grin2a (glutamate ionotropic receptor NMDA type subunit 2A)
- Grin3a (glutamate ionotropic receptor NMDA type subunit 3A)
- Htr1a (5-hydroxytryptamine receptor 1A)
- Kcnd2 (potassium voltage-gated channel subfamily D member 2)
- Kcnip2 (potassium voltage-gated channel interacting protein 2)
- Oprm1 (opioid receptor, mu 1)
- Pcsk2 (proprotein convertase subtilisin/kexin type 2)
- Pomc (proopiomelanocortin)
- Scn10a (sodium voltage-gated channel alpha subunit 10)
- Scn1b (sodium voltage-gated channel beta subunit 1)
- Slc6a2 (solute carrier family 6 member 2)
- Slc6a3 (solute carrier family 6 member 3)
- Slc6a4 (solute carrier family 6 member 4)

Pathway: naloxone pharmacodynamics pathway
The pathway of naloxone-target interaction and of the biochemical or physiological responses to drug. Naloxone is a mu-opioid receptor competitive antagonist. Genetic variations can cause differences in the response of the organism to the drug.
Identifier: PW:0002284
Parent terms: is a naloxone drug pathway
